GO term: sucrose catabolic process
Species: Mus musculus
Database: Gene Ontology annotations
Description: The chemical reactions and pathways resulting in the breakdown of sucrose, the disaccharide fructofuranosyl-glucopyranoside.
Identifier: GO:0005987
Synonyms: sucrose breakdown; sucrose catabolism; sucrose degradation
Parent terms: is a sucrose metabolic process; is a disaccharide catabolic process
Aspect: biological process
Evidence codes: IMP mutant phenotype; ISO sequence orthology

Genes annotated directly (1):
- Sis (sucrase isomaltase): involved in, IMP PMID:34914943; ISO
